Organism: Homo sapiens
Source: Enrichr library Rummagene signatures
Set type: gene sets mined from supplementary tables of open-access papers
Resource: https://rummagene.com/

Labelled down (24):
- DDX39A (DExD-box helicase 39A)
- HNRNPCL2 (heterogeneous nuclear ribonucleoprotein C like 2)
- PDIA4 (protein disulfide isomerase family A member 4)
- HSP90B2P (heat shock protein 90 beta family member 2, pseudogene)
- SFN (stratifin)
- PSMC3 (proteasome 26S subunit, ATPase 3)
- HNRNPCL1 (heterogeneous nuclear ribonucleoprotein C like 1)
- VIM (vimentin)
- BASP1 (brain abundant membrane attached signal protein 1)
- HSP90B1 (heat shock protein 90 beta family member 1)
- HSPD1 (heat shock protein family D (Hsp60) member 1)
- HSPA5 (heat shock protein family A (Hsp70) member 5)
- DCTN2 (dynactin subunit 2)
- TTBK2 (tau tubulin kinase 2)
- TUBA8 (tubulin alpha 8)
- TXNDC5 (thioredoxin domain containing 5)
- HNRNPCL4 (heterogeneous nuclear ribonucleoprotein C like 4)
- PDIA6 (protein disulfide isomerase family A member 6)
- HNRNPC (heterogeneous nuclear ribonucleoprotein C)
- DES (desmin)
- ATP5F1A (ATP synthase F1 subunit alpha)
- CAP1 (cyclase associated actin cytoskeleton regulatory protein 1)
- HNRNPK (heterogeneous nuclear ribonucleoprotein K)
- CCT8 (chaperonin containing TCP1 subunit 8)

Set: PMC3091714-1471-2164-11-565-S2.xls-down spots-Gene Symbol
Study: PMC3091714
